microRNA set: CBLN2
Species: Homo sapiens
Database: miEAA, NPInter mature

microRNAs (33):
hsa-miR-135a-5p, hsa-miR-135b-3p, hsa-miR-136-3p, hsa-miR-146a-3p, hsa-miR-16-2-3p, hsa-miR-195-3p, hsa-miR-200a-3p, hsa-miR-200b-3p, hsa-miR-26a-1-3p, hsa-miR-26a-2-3p, hsa-miR-29b-1-5p, hsa-miR-302a-3p, hsa-miR-302c-3p, hsa-miR-3117-3p, hsa-miR-3119, hsa-miR-3133, hsa-miR-3143, hsa-miR-3145-3p, hsa-miR-3164, hsa-miR-338-3p, hsa-miR-345-5p, hsa-miR-374a-3p, hsa-miR-409-3p, hsa-miR-466, hsa-miR-495-3p,
hsa-miR-520d-3p, hsa-miR-630, hsa-miR-659-3p, hsa-miR-660-5p, hsa-miR-7-1-3p, hsa-miR-7-2-3p, hsa-miR-9-3p, hsa-miR-944
